UDP-glucose 4,6-dehydratase activity
Caenorhabditis elegans, Gene Ontology annotations

Catalysis of the reaction: UDP-D-glucose = H2O + UDP-4-dehydro-6-deoxy-D-glucose.

Identifier: GO:0050377
Parent terms: is a hydro-lyase activity
Aspect: molecular function
Evidence codes: IEA electronic annotation

Genes annotated directly (3):
- bus-5 (dTDP-D-glucose 4,6-dehydratase): enables, IEA
- rml-4 (NAD(P)-bd_dom domain-containing protein;dTDP-D-glucose 4,6-dehydratase): enables, IEA
- rml-5 (NAD(P)-bd_dom domain-containing protein;NAD(P)-binding domain-containing protein): enables, IEA
